# NELFB

Organism: Homo sapiens
Source: miEAA, NPInter mature

microRNAs (2):
hsa-miR-149-3p, hsa-miR-324-3p
